Organism: Schizosaccharomyces pombe
Source: Gene Ontology annotations
Aspect: molecular function
Evidence codes: IBA biological aspect of ancestor; IEA electronic annotation; ISS sequence or structural similarity

Genes annotated directly (1):
- ptk1: enables, IEA; ISS; IBA

GO term: pantothenate kinase activity
Catalysis of the reaction: ATP + pantothenate = ADP + D-4'-phosphopantothenate.
Identifier: GO:0004594
Parent terms: is a kinase activity; is a phosphotransferase activity, alcohol group as acceptor
